Organism: Mus musculus
Source: MSigDB 2026.2.Mm, GO biological process

Members (26):
Abcc1, Adora2b, Ahcy, Camp, Ccl11, Ccl2, Cebpb, Cx3cr1, Cyp19a1, Foxp3, Gja1, Gm5849, Gstcd, Ido1, Il10, Il4, Jmjd8, Lta, Nfkbiz, Pde5a, S100a9, Scn11a, Tnf, Tnfaip3, Unc13d,
Vnn1

Set: GOBP_CHRONIC_INFLAMMATORY_RESPONSE
chronic inflammatory response
Exact source: GO:0002544
